Organism: Candida albicans SC5314
Source: Gene Ontology annotations
Aspect: molecular function
Evidence codes: IBA biological aspect of ancestor

Genes annotated directly (1):
- URK1: enables, IBA

GO term: uridine kinase activity
Catalysis of the reaction: ATP + uridine = ADP + UMP.
Identifier: GO:0004849
Synonyms: uridine phosphokinase activity
Parent terms: is a nucleoside kinase activity
